Relations of Homo sapiens COX7B in MSigDB transcription factor motif sets, through Pathway Commons

COX7B has its expression controlled by ESR1; ESRRA; FOXO4; LEF1; STAT1; YY1.